GO term: positive regulation of isotype switching to IgA isotypes
Species: Rattus norvegicus
Database: Gene Ontology annotations
Description: Any process that activates or increases the frequency, rate or extent of isotype switching to IgA isotypes.
Identifier: GO:0048298
Synonyms: positive regulation of class switch recombination to IgA isotypes; positive regulation of class switching to IgA isotypes; positive regulation of isotype switch recombination to IgA isotypes; up regulation of isotype switching to IgA isotypes; up-regulation of isotype switching to IgA isotypes; upregulation of isotype switching to IgA isotypes
Parent terms: is a positive regulation of isotype switching; is a regulation of isotype switching to IgA isotypes
Regulates: positively regulates isotype switching to IgA isotypes
Aspect: biological process
Evidence codes: IBA biological aspect of ancestor; IEA electronic annotation; ISO sequence orthology; ISS sequence or structural similarity

Genes annotated directly (6):
- Mlh1 (mutL homolog 1): involved in, ISO
- Msh2 (mutS homolog 2): involved in, ISO
- Nsd2 (nuclear receptor binding SET domain protein 2): acts upstream of or within, ISO
- Pms2 (PMS1 homolog 2, mismatch repair system component): involved in, IEA; ISO
- Tgfb1 (transforming growth factor, beta 1): acts upstream of or within, ISO | involved in, ISS
- Tnfsf13 (TNF superfamily member 13): acts upstream of or within, ISO | involved in, IBA; IEA
